# Chediak-Higashi syndrome

Organism: Homo sapiens
Source: Enrichr library Rare Diseases GeneRIF Gene Lists
Set type: genes associated with a disease
Resource: https://www.ncbi.nlm.nih.gov/gene/about-generif

Genes (14):
RAB27A CPAP CTSC LYST UNC13D ABCA1 LRBA NBEA SQSTM1 WDR81 MAP1LC3C VPS33A WDFY3 CASP3
